# basal plate

Organism: Mus musculus
Source: Alliance of Genome Resources curated wild-type expression
Aspect: anatomical structure
Further genes annotated only to more specific terms: 2791

Genes expressed here (4):
- Barhl1 (BarH like homeobox 1): (TS19, RNA in situ) PMID:16307728
- Pax2 (paired box 2): (TS19, RNA in situ) PMID:8837770
- Pax6 (paired box 6): (TS19, RNA in situ) PMID:8837770
- Shh (sonic hedgehog signaling molecule): (TS19, RNA in situ) PMID:21172336

Identifier: EMAPA:38287
Parent terms: is a central nervous system
Child terms with annotated genes: hindbrain basal plate (2795)
